# GO0032230 positive regulation of synaptic transmission gabaergic

Organism: Homo sapiens
Source: miEAA, miRWalk GO mature

microRNAs (17):
hsa-miR-206 hsa-miR-372-3p hsa-miR-21-5p hsa-miR-302a-3p hsa-miR-1-3p hsa-miR-148a-3p hsa-miR-378a-3p hsa-miR-146a-5p hsa-miR-320a-3p hsa-miR-148b-3p hsa-miR-19a-3p hsa-miR-205-5p hsa-miR-31-5p hsa-miR-130a-3p hsa-miR-96-5p hsa-miR-342-3p hsa-miR-302d-3p
